Organism: Arabidopsis thaliana
Source: Gene Ontology annotations
Aspect: biological process
Evidence codes: IBA biological aspect of ancestor; IEA electronic annotation; IGI genetic interaction; IMP mutant phenotype; IPI physical interaction; ISS sequence or structural similarity; NAS non-traceable author statement

Genes annotated directly (7):
- AT4G32680 (uncharacterized protein): involved in, IGI with SGD:S000000885 PMID:33443185
- ATRER1A (Rer1 family protein): acts upstream of or within, IMP PMID:10737146 | involved in, IBA
- ATRER1C1 (Rer1 family protein): involved in, NAS PMID:10737146; IBA
- GNL1 (GNOM-like 1): involved in, IMP PMID:17653190
- HIT1 (Membrane trafficking VPS53 family protein): acts upstream of or within, ISS PMID:16408208
- RER1B (endoplasmatic reticulum retrieval protein 1B): acts upstream of or within, IMP PMID:10737146 | involved in, IBA
- TET8 (tetraspanin8): involved in, IPI with AT4G34450 PMID:37950906

Genes annotated directly: involved in, IEA; IBA (13):
AT1G30630, AT4G08520, AT3G07950, AT1G15370, AT2G34840, SEC22, AT5G52270, MAG2, AT1G60970, AT3G09800, AT1G08400, AT5G05010, AT5G24350

Genes annotated directly: involved in, IEA (8):
- AT1G19970 (ER lumen protein retaining receptor family protein)
- AT1G75760 (ER lumen protein retaining receptor family protein)
- AT2G21190 (ER lumen protein retaining receptor family protein)
- AT3G25160 (ER lumen protein retaining receptor family protein)
- AT4G38790 (ER lumen protein retaining receptor family protein)
- AtSec20 (Sec20 family protein)
- ERD2
- ERD2B (endoplasmic reticulum retention defective 2B)

Genes annotated directly: involved in, IBA (15):
AT1G52360 AT1G54110 AT1G62020 AT1G79990 AT2G18240 AT2G21390 AT3G15980 AT4G34450 ATSLY1 RAB6A RABH1a RABH1c RABH1d RABH1e SYP81

GO term: retrograde vesicle-mediated transport, Golgi to endoplasmic reticulum
The directed movement of substances from the Golgi back to the endoplasmic reticulum, mediated by vesicles bearing specific protein coats such as COPI or COG.
Identifier: GO:0006890
Synonyms: cis-Golgi to rough endoplasmic reticulum transport; cis-Golgi to rough endoplasmic reticulum vesicle-mediated transport; cis-Golgi to rough ER transport; cis-Golgi to rough ER vesicle-mediated transport; retrograde (Golgi to ER) transport; retrograde transport, Golgi to endoplasmic reticulum
Parent terms: is a Golgi vesicle transport
